abnormal social/conspecific interaction
Mus musculus (genes given as human orthologs), Harmonizome dataset MPO Gene-Phenotype Associations

Link: http://www.informatics.jax.org/searches/Phat.cgi?id=MP:0002557
Set type: phenotype
Association: gene-phenotype associations from phenotyping studies of knockout mice
Measurement: association by various assays depending on phenotype

Genes (266):
ASPNAT, PEG3, FMR1, SELENOP, GABRA1, SLC12A2, TUBA1A, SPTA1, APC, SLC6A4, CADPS2, AEBP1, JUND, KHDRBS1, EHMT1, CSF1R, DRD2, LEPR, XRCC6, CSK, COL5A2, HNF1A, ARHGAP10, DOCK7, DSCAM,
MGAT2, MYG1, NR2E1, SEPTIN5, CDKL5, CUX1, GDI1, KALRN, GTF2IRD1, MCOLN3, CACNA1A, HOXB2, CRHR2, DVL1, LSAMP, THRA, NDUFS4, RORA, OCA2, NTAN1, KCNN2, GRIN2B, VEGFA, SLC18A3, ADGRL1,
BBS1, CPAP, CCND1, GRIN3B, MAPK8IP2, SFTPB, SLC7A7, NMBR, CPLX1, MCHR1, NBEA, APBA2, TP73, PTEN, HMGA2, VPS13A, FMN2, CTNNA2, SP4, SYN2, LIN28A, CSPG5, DDO, CORT, ESR2,
SYNGAP1, SOX1, GRIA4, INHBB, NAGS, DLG4, ZEB1, FEV, FYN, DDC, SLC35C1, DISC1, MDK, AVPR1B, MITF, HEXB, BRAF, GRN, MC5R, CHST1, NLGN3, EBF2, ANXA4, GRM1, CNR1,
TRPC2, RORB, SLC6A1, UCN3, GABRB3, LRRC7, PLIN2, MAP6, FOXB1, LRP4, MAGED1, EGR1, RIMS2, STRBP, PDE11A, MBD2, DLL3, MYBL1, MGAT5, FUOM, ING1, GNAO1, TBX15, TPST1, PTPRA,
EDARADD, KCNJ6, LGI4, GSTM5, DGCR8, PTPRF, TPH2, HNF4G, AFF4, XRCC5, NKX3-1, SRR, UBE2Q1, NEURL1, DLX5, SRGAP3, GAD2, MEST, ADORA2A, GRPR, OXTR, ESPN, DMRTA1, RGS4, PRSS12,
SIRT1, CYP19A1, BDNF, NHLH2, AFP, NPY1R, IL5, EPHA4, MBP, CACNA2D2, SHANK1, COMT, NIPAL3, LRRTM1, GLB1, MAPT, AVPR1A, AP3B1, IRS4, ESR1, TBX1, AR, TLE5, ATP13A2, APLNR,
NSDHL, SAFB, CHD7, CHST8, RTN4R, PMP22, USP46, ARX, CHRM2, BBS4, STX1A, LPAR5, PRLR, HTR1B, OPRM1, SLC6A3, WHRN, IL6, NPAS3, FOS, SHANK3, CHRNB2, IRS2, NRXN1, SYN3,
MPZL3, GRIN1, NEK8, KISS1R, ETV5, GABRD, MYO7A, MECP2, PEX5L, NRCAM, PDE10A, GLRB, OPHN1, LRTOMT, AMBP, OCLN, ZIC2, GRID2, APOE, KIRREL3, LAMA2, TPGS1, SIRT6, PER2, NPEPPS,
L1CAM, CACNA1C, FIGN, MAOA, PGR, LHCGR, EIF4EBP2, GUSB, EN2, TKT, KCNA1, CDH23, OXT, TFAP2A, SERPINE2, GRIA1, SYN1, HTT, ARID5B, HR, SPTBN4, CNTNAP2, POMC, EDN3, PINK1,
CSF1, SHANK2, MAGEL2, ADCYAP1, RIMS1, NOS1, RLN3, TMIE, FOSB, NPY4R, GNG2, GCNT4, CACNA1B, CYP17A1, PTGER1, GNAL
